GO term: mitochondrial electron transport, ubiquinol to cytochrome c
Species: Rattus norvegicus
Database: Gene Ontology annotations
Description: The transfer of electrons from ubiquinol to cytochrome c that occurs during oxidative phosphorylation, mediated by the multisubunit enzyme known as complex III.
Identifier: GO:0006122
Parent terms: is a aerobic electron transport chain; part of mitochondrial ATP synthesis coupled electron transport
Aspect: biological process
Evidence codes: IBA biological aspect of ancestor; IEA electronic annotation; ISO sequence orthology; ISS sequence or structural similarity

Genes annotated directly (3):
- mt-Cytb (cytochrome b, mitochondrial): involved in, IBA; ISO
- Uqcrc1 (ubiquinol-cytochrome c reductase core protein 1): acts upstream of or within, ISO
- Uqcc3 (ubiquinol-cytochrome c reductase complex assembly factor 3): involved in, ISS; IBA; ISO

Genes annotated directly: involved in, IEA; IBA (5):
Uqcr10, Uqcrb, Uqcrbl1, Uqcrh, Uqcrq

Genes annotated directly: involved in, IBA (7):
- Cyc1 (cytochrome c-1)
- Cycs (cytochrome c, somatic)
- Cycsl2 (cytochrome c, somatic like 2)
- Cyct (cytochrome c, testis)
- ENSRNOG00000062467
- LOC120093241 (ubiquinol-cytochrome-c reductase complex assembly factor 3-like)
- Uqcrfs1 (ubiquinol-cytochrome c reductase, Rieske iron-sulfur polypeptide 1)

Genes annotated directly: involved in, IEA (4):
- ENSRNOG00000070267
- LOC120097699 (cytochrome b-c1 complex subunit 10-like)
- Uqcr11 (ubiquinol-cytochrome c reductase, complex III subunit XI)
- Uqcr11l1 (ubiquinol-cytochrome c reductase, complex III subunit XI like 1)
